Calanus finmarchicus: curated Gene Ontology annotations
Source: UniProt-GOA
Evidence codes: ISS sequence or structural similarity

glucose 6-phosphate metabolic process (biological process, GO:0051156)
- PGI (Glucose-6-phosphate isomerase): involved in, ISS

cytoplasm (cellular component, GO:0005737)
- PFK (ATP-dependent 6-phosphofructokinase): located in, ISS

6-phosphofructokinase activity (molecular function, GO:0003872)
- PFK: enables, ISS

ATP hydrolysis activity (molecular function, GO:0016887)
- Q92192 (Actin): enables, ISS

glucose-6-phosphate isomerase activity (molecular function, GO:0004347)
- PGI: enables, ISS
